Organism: Homo sapiens
Source: Harmonizome dataset Pathway Commons Protein-Protein Interactions
Set type: interacting protein
Association: protein-protein associations from low-throughput or high-throughput protein-protein interaction data
Measurement: association by data aggregation

Genes (5):
- TYRP1 (tyrosinase related protein 1)
- SYVN1 (synoviolin 1)
- DCT (dopachrome tautomerase)
- PRKCB (protein kinase C beta)
- UBC (ubiquitin C)

Gene set: TYR
tyrosinase. The enzyme encoded by this gene catalyzes the first 2 steps, and at least 1 subsequent step, in the conversion of tyrosine to melanin. The enzyme has both tyrosine hydroxylase and dopa oxidase catalytic activities, and requires copper for function. Mutations in this gene result in oculocutaneous albinism, and nonpathologic polymorphisms result in skin pigmentation variation. The human genome contains a pseudogene similar to the 3' half of this gene. [provided by RefSeq, Oct 2008] (NCBI Entrez Gene Database, 7299)
Link: http://www.ncbi.nlm.nih.gov/gene/7299
